Organism: Candida albicans SC5314
Source: Gene Ontology annotations
Aspect: biological process
Evidence codes: IEA electronic annotation

Genes annotated directly (2):
- CHK1 (Chk1p): acts upstream of or within, IEA
- SSK1 (mitogen-activated protein kinase kinase kinase): acts upstream of or within, IEA

GO term: positive regulation of p38MAPK cascade
Any process that activates or increases the frequency, rate or extent of p38MAPK cascade.
Identifier: GO:1900745
Synonyms: activation of p38 cascade; activation of p38 MAPK cascade; positive regulation of p38 cascade; positive regulation of p38 MAPK cascade; up regulation of p38 cascade; up regulation of p38 MAPK cascade
Parent terms: is a positive regulation of MAPK cascade; is a regulation of p38MAPK cascade
Regulates: positively regulates p38MAPK cascade
